Organism: Homo sapiens
Source: Gene Ontology annotations
Aspect: biological process
Evidence codes: IDA direct assay

Genes annotated directly (1):
- SEPTIN14P20 (septin 14 pseudogene 20): involved in, IDA PMID:32245947

GO term: positive regulation of mRNA binding
Any process that activates or increases the frequency, rate or extent of mRNA binding.
Identifier: GO:1902416
Synonyms: up regulation of mRNA binding; up-regulation of mRNA binding; upregulation of mRNA binding
Parent terms: is a regulation of mRNA binding; is a positive regulation of RNA binding
